microRNA set: negative regulation of cAMP-dependent protein kinase activity (GO:2000480)
Species: Rattus norvegicus
Database: miEAA, GO Annotations indirect mature

microRNAs (6):
- rno-miR-9a-5p
- rno-miR-34a-5p
- rno-miR-93-5p
- rno-miR-138-5p
- rno-miR-140-5p
- rno-miR-200a-3p
